Organism: Homo sapiens
Source: CellMarker 2.0
Tissue: Adrenal gland
Condition: Neuroblastoma

Marker genes (7):
- CARTPT (CART prepropeptide): experiment (PMID 34493726)
- GATA3 (GATA binding protein 3): experiment (PMID 34493726)
- HAND1 (heart and neural crest derivatives expressed 1): experiment (PMID 34493726)
- ISL1 (ISL LIM homeobox 1): experiment (PMID 34493726)
- PHOX2A (paired like homeobox 2A): experiment (PMID 34493726)
- PHOX2B (paired like homeobox 2B): experiment (PMID 34493726)
- STMN2 (stathmin 2): experiment (PMID 34493726)

Cell type: Sympathoadrenal cell, Adrenal gland, Neuroblastoma
Papers: Single-nuclei transcriptomes from human adrenal gland reveal distinct cellular identities of low and high-risk neuroblastoma tumors. Nature communications 2021 (PMID 34493726)
